# LARP4

Organism: Homo sapiens
Source: Harmonizome dataset Pathway Commons Protein-Protein Interactions
Set type: interacting protein
Association: protein-protein associations from low-throughput or high-throughput protein-protein interaction data
Measurement: association by data aggregation

La ribonucleoprotein domain family, member 4.  (NCBI Entrez Gene Database, 113251)

Genes (676):
ACLY, ACOT9, ACTB, ACTC1, ACTN1, ACTR2, ACTR3, AGBL1, AHNAK, AIFM1, AIMP1, AIMP2, AKAP1, AKAP8, ALKBH7, ALYREF, ANXA2, AP2M1, API5, APP, ARSB, ASPH, ATAD3A, ATP5F1A, ATP5F1B,
ATP5F1C, ATP5F1D, ATP5PB, ATP5PD, ATP9A, ATXN2L, AUH, BCAS2, BCLAF1, BMS1, BRI3BP, BUD23, BUD31, BYSL, C19orf53, C1QBP, CAMK2G, CAPRIN1, CAPZB, CAVIN1, CAVIN3, CCAR1, CCDC86, CCDC88C, CCT2,
CCT3, CCT4, CCT5, CCT6A, CCT7, CCT8, CDC42, CDC5L, CDK2AP1, CELF1, CHCHD1, CHD4, CHERP, CHLSN, CHTF18, CIRBP, CKAP4, CKAP5, CLTC, CNP, COL17A1, COLGALT1, COPS6, CPSF1, CPSF2,
CPSF6, CPSF7, CPT1A, CRYBG1, CSDE1, CSTF1, CSTF2, CSTF3, CTCF, CTNND1, CUL3, DAP3, DARS1, DARS2, DAZAP1, DBN1, DBR1, DDOST, DDRGK1, DDX1, DDX17, DDX18, DDX21, DDX23, DDX27,
DDX28, DDX3X, DDX3Y, DDX46, DDX47, DDX5, DDX50, DDX54, DDX56, DDX6, DECR1, DEK, DHCR24, DHX15, DHX16, DHX30, DHX36, DHX9, DIS3, DKC1, DNAH2, DNAJB11, DNAJC13, DNAJC9, DPY30,
DRG1, EEF1B2, EEF1D, EEF1E1, EEF1G, EFTUD2, EHHADH, EIF2S1, EIF2S3, EIF3A, EIF3B, EIF3C, EIF3D, EIF3E, EIF3F, EIF3G, EIF3H, EIF3I, EIF3K, EIF3L, EIF3M, EIF4A1, EIF4B, EIF4E, EIF4G1,
EIF4G3, EIF4H, ELAVL1, EMG1, EP400, EPB41L1, EPB41L5, EPRS1, ERH, ESF1, ESR1, ESYT1, ESYT2, EWSR1, EXOSC4, EXOSC5, EXOSC6, FAM120A, FAR1, FASTKD2, FBL, FGFBP1, FIP1L1, FLNA, FLNB,
FMR1, FTSJ3, FUBP1, FUBP3, FUS, FXR1, G3BP1, G3BP2, GEMIN5, GLYR1, GNB1, GNB2, GNB4, GNL2, GNL3, GOLGA2, GPATCH4, GRWD1, GSN, GTF2I, GTF3C1, GTF3C2, GTF3C4, GTF3C5, GTPBP10,
GTPBP4, GVINP1, H1-1, H1-10, H1-2, H1-3, H1-4, H1-5, H4C6, HACD3, HADHA, HADHB, HARS2, HDAC1, HDAC2, HDLBP, HEXIM1, HNF4A, HNRNPA0, HNRNPA1, HNRNPA1L2, HNRNPA2B1, HNRNPA3, HNRNPAB, HNRNPC,
HNRNPD, HNRNPDL, HNRNPF, HNRNPH1, HNRNPH3, HNRNPK, HNRNPL, HNRNPM, HNRNPR, HNRNPU, HNRNPUL1, HNRNPUL2, HP1BP3, HPSE, HSD17B4, HSPA1B, HSPA5, HSPA8, HSPA9, HSPD1, HTATSF1, IARS1, IFI16, IGF2BP1, IGF2BP2,
IGF2BP3, ILF2, ILF3, IMP3, IMPDH2, INTS1, IQGAP1, JUP, KARS1, KCTD12, KHDRBS1, KHSRP, KPNA2, KPNB1, LACTB, LAD1, LAMA5, LARP1, LARP4B, LARS1, LDHA, LDHB, LIG3, LIN28A, LIN28B,
LRPPRC, LRRC59, LSM14A, LSM2, LSM3, LSM6, LSM7, LUC7L3, LUZP2, LYAR, MAGT1, MAP4, MARK2, MARS1, MATR3, MCM3, MCM4, MCM5, ME2, MED1, MGME1, MICU1, MICU2, MIDEAS, MKI67,
MOGS, MOV10, MPG, MPHOSPH10, MRM1, MRPL11, MRPL12, MRPL15, MRPL18, MRPL40, MRPL41, MRPL48, MRPL9, MRPS11, MRPS12, MRPS14, MRPS15, MRPS16, MRPS17, MRPS18B, MRPS18C, MRPS2, MRPS23, MRPS26, MRPS27,
MRPS28, MRPS31, MRPS34, MRPS35, MRPS7, MRPS9, MSH2, MTDH, MTFMT, MTHFD1, MTREX, MYBBP1A, MYH14, MYH9, MYL6, MYO1B, MYO1C, MYO6, NAA38, NAP1L1, NARS1, NAT10, NCAPD3, NELFB, NELFE,
NIPSNAP1, NOA1, NOC2L, NOC3L, NOC4L, NOLC1, NOM1, NONO, NOP14, NOP16, NOP2, NOP53, NOP56, NOP58, NOP9, NPM1, NSUN2, NUCLEOLIN, NUDT21, NUFIP2, NUMA1, NUP153, NUSAP1, NXF1, PABPC1,
PABPC4, PABPN1, PARP1, PCBP1, PCBP2, PELP1, PES1, PGAM5, PHF5A, PKP3, PLCD3, PLEC, PLK1, PLOD3, PLRG1, PNO1, PNPLA6, POLD1, POLD3, POLDIP3, POLR1A, POLR1C, POLR1G, POLR2A, POLR2B,
POLR2C, POLR2D, POLR2E, POLR2H, POLR2I, POLR3C, POLRMT, POP1, PPIG, PPIL4, PPP1CA, PPP1R10, PRKDC, PRMT1, PRP4K, PRPF19, PRPF3, PRPF31, PRPF4, PRPF6, PRPF8, PRRC2C, PSIP1, PSPC1, PTBP1,
PTBP3, PTCD3, PTRH2, PUF60, PUM1, PUM3, PUS1, PYCR3, QARS, RACK1, RANBP2, RARS1, RARS2, RBBP4, RBBP7, RBM14, RBM15, RBM17, RBM19, RBM26, RBM27, RBM28, RBM3, RBM39, RBM42,
RBMX, RECQL, RFC2, RFC4, RPL10, RPL10A, RPL11, RPL13, RPL13A, RPL14, RPL15, RPL17, RPL18, RPL18A, RPL19, RPL21, RPL22, RPL23, RPL23A, RPL24, RPL26, RPL26L1, RPL27, RPL27A, RPL3,
RPL31, RPL32, RPL35, RPL36, RPL36A, RPL36AL, RPL37A, RPL38, RPL4, RPL5, RPL6, RPL7, RPL7A, RPL8, RPLP0, RPLP1, RPLP2, RPN1, RPN2, RPP38, RPS10, RPS11, RPS12, RPS13, RPS14,
RPS15, RPS15A, RPS16, RPS17, RPS18, RPS2, RPS20, RPS23, RPS24, RPS25, RPS26, RPS27, RPS28, RPS29, RPS3, RPS3A, RPS4X, RPS6, RPS7, RPS8, RPS9, RPSA, RRP12, RRS1, RSL1D1,
RTCA, RTCB, RTRAF, RUVBL1, RUVBL2, S100A10, SAFB2, SART1, SCYL2, SDAD1, SEPTIN2, SEPTIN7, SEPTIN9, SERBP1, SF3A1, SF3A2, SF3A3, SF3B1, SF3B2, SF3B3, SF3B4, SF3B5, SFPQ, SGPL1, SHMT2,
SHOC2, SIRT7, SLC1A3, SLC25A3, SLC25A5, SLC27A2, SLC3A2, SLIRP, SLTM, SMARCC1, SND1, SNRNP200, SNRNP70, SNRPA1, SNRPB2, SNRPC, SNRPD1, SNRPD2, SNRPD3, SNRPE, SNU13, SOX15, SPATS2L, SPTAN1, SPTBN1,
SREK1, SRP14, SRP9, SRPK1, SRPK2, SRPRA, SRPRB, SRRM1, SRRM2, SRSF1, SRSF11, SRSF2, SRSF3, SRSF4, SRSF5, SRSF6, SRSF7, SSBP1, SSR4, STAU1, STRAP, SUB1, SUMO2, SUPT16H, SUPT5H,
SYMPK, SYNCRIP, SYNE1, TAF15, TARDBP, TARS2, TBL2, TCOF1, TCP1, TDRD5, TECR, TF, TFAM, TFB2M, TFRC, THBS1, THRAP3, TIAL1, TJP1, TMEM109, TMEM214, TMPO, TOP1, TOP2A, TOP2B,
TOX4, TP53, TRIM25, TRIM28, TRIM29, TRIP12, TRMT112, TRMT6, TRMT61A, TSLIG3B, TSR1, TUBA4A, TUBB, TUFM, U2AF1, U2AF2, U2SURP, UBA52, UBAP2L, UBB, UBC, UBTF, UFL1, UNC45A, UPF1,
USP10, USP39, USP7, UTP14A, UTP23, UTP3, WDR36, XRCC5, XRCC6, XRN2, YARS2, YBX1, YBX3, YTHDF2, YTHDF3, YWHAE, ZC3H11A, ZC3H15, ZC3H4, ZC3HAV1, ZCCHC3, ZCCHC8, ZFP91, ZFR, ZNF326,
ZNF787

Link: http://www.ncbi.nlm.nih.gov/gene/113251
